Organism: Homo sapiens
Source: miEAA, miRTarBase mature

microRNAs (10):
hsa-miR-17-5p, hsa-miR-155-5p, hsa-miR-324-5p, hsa-let-7c-5p, hsa-miR-25-3p, hsa-miR-196a-5p, hsa-miR-331-3p, hsa-miR-484, hsa-miR-218-5p, hsa-miR-328-3p

microRNA set: COPS3
